Gene set: Negative Regulation of ERK1 and ERK2 Cascade (GO:0070373)
Species: Homo sapiens
Database: Enrichr library GO Biological Process 2026
Set type: genes annotated to a Gene Ontology biological process
Resource: http://www.geneontology.org/

Genes (51):
DUSP26 DUSP29 SPRED2 TLR4 SEMA6A GSTP1 DLG1 RGS14 FBLN1 SPRY1 SPRY3 SPRED1 SYNJ2BP PSCA DUSP4 WNK2 SPRED3 PHB1 DUSP9 GPER1 PTPN2 MISO1 DAB2IP SPRY4 DUSP6
EMILIN1 EPHB2 SIRPA NHERF1 RPS6KA6 PTPN1 GBP1 CNKSR3 EPHA4 PTPRR RANBP9 TNIP1 LYN SMAD4 DUSP3 XBP1 DUSP10 ADIPOQ EZR PTPRC SPRY2 ITGB1BP1 FLCN DUSP7 LMO3
PIN1
